Organism: Homo sapiens
Source: MSigDB 2026.2.Hs, GO molecular function

Members (5):
FABP1, PNPLA3, DBI, SCP2, ACOT7

Gene set: GOMF_LONG_CHAIN_FATTY_ACYL_COA_BINDING
long-chain fatty acyl-CoA binding
Exact source: GO:0036042
